Organism: Rattus norvegicus
Source: Reactome, Enrichment Map gene sets
Note: members projected from human orthologs

Genes (3):
Runx1 Cbfb Esr1

Pathway: RUNX1 regulates estrogen receptor mediated transcription
Identifier: 10186825
